Organism: Homo sapiens
Source: Enrichr library Rare Diseases AutoRIF Gene Lists
Set type: genes associated with a disease
Resource: https://amp.pharm.mssm.edu/geneshot/

Genes (47):
ALAS2, APOE, AURKA, BORA, BTBD9, C9orf72, CXCL12, DRD2, EPCAM, F2, F3, GLO1, GPI, HBB, HFE, HTT, IL17A, IL17C, IL1B, KATNAL2, MAOA, MAOB, MAP2K5, MBP, MEIS1,
MPG, MPHOSPH6, MYT1, NOS1, NOS2, NTS, PHYH, PRKN, PRL, PTEN, PTPRD, RSAD2, SEMA6D, SKOR1, SLC1A2, SOX2, SRC, TEF, TFRC, TOX3, TRPA1, UTRN

Set: Restless legs syndrome susceptibility to 1
